# Charcot-Marie-Tooth disease type 2D

Organism: Saccharomyces cerevisiae S288C
Source: Alliance of Genome Resources disease annotations
Evidence codes: IEA electronic annotation; ISS sequence or structural similarity

A Charcot-Marie-Tooth disease type 2 that has material basis in mutation in the GARS1 gene.

Associated genes (2):
- GRS2 (putative glycine--tRNA ligase): implicated via orthology, IEA based on GARS1 (Hsa), Gars1 (Mmu), GlyRS (Dme)
- GRS1 (glycine--tRNA ligase): implicated via orthology, IEA based on GARS1 (Hsa), Gars1 (Mmu), GlyRS (Dme) | implicated, ISS based on GARS1 (Hsa) PMID:24743154; ISS based on GARS1 (Hsa) PMID:25168514; ISS based on GARS1 (Hsa) PMID:35332613

Identifier: DOID:0110164
Synonyms: autosomal dominant Charcot-Marie-Tooth disease type 2D; Charcot-Marie-Tooth disease, axonal, Type 2D; Charcot-Marie-Tooth disease, neuronal, Type 2D; Charcot-Marie-Tooth neuropathy, type 2D; CMT2D
Parent terms: is a Charcot-Marie-Tooth disease type 2; is a autosomal dominant disease
